Organism: Sus scrofa
Source: Gene Ontology annotations
Aspect: cellular component
Further genes annotated only to more specific terms: 961
Evidence codes: IEA electronic annotation

Genes annotated directly (1):
- VRK2 (VRK serine/threonine kinase 2): located in, IEA

GO term: organelle envelope
A double membrane structure enclosing an organelle, including two lipid bilayers and the region between them. In some cases, an organelle envelope may have more than two membranes.
Identifier: GO:0031967
Parent terms: is a cellular anatomical structure; part of membrane-bounded organelle; part of intracellular organelle
Child terms with annotated genes: nuclear envelope (300); mitochondrial envelope (679); organelle inner membrane (434); organelle outer membrane (189); organelle envelope lumen (81)
